# regulation of cell cycle G2/M phase transition

Organism: Gallus gallus
Source: Gene Ontology annotations
Aspect: biological process
Evidence codes: IBA biological aspect of ancestor; IEA electronic annotation

Any signaling pathway that modulates the activity of a cell cycle cyclin-dependent protein kinase to modulate the switch from G2 phase to M phase of the cell cycle.

Genes annotated directly (2):
- PAXIP1 (PAX interacting protein 1): involved in, IEA
- CDK10 (cyclin dependent kinase 10): involved in, IBA

Further genes annotated to more specific terms (68):
ABRAXAS1 ATAD5 ATM ATR AVEN BLM BRCA1 BRCC3 BRE CCND1 CDC25A CDK1 CDK5RAP3 CENPF CHEK1 CHFR CHMP4C CLSPN DONSON DTL DYRK3 FBXO5 FHL1 FZR1 GLTSCR2
GPR132 HSF1 HSF3 HSP90AA1 HUS1 INTS3 KIF14 LOC426385 MAPK11 MARK3 MBTPS1 MIIP MRE11 MRNIP MSH6 NABP1 NABP2 NBN PABIR1 PDIK1L PINX1 PLK1 PMS2 RAB11A RAD17
RAD21 RAD51B RCC2 RINT1 RRM1 RRM2B STK35 STOX1 TAOK1 TAOK3 TICRR TOPBP1 UIMC1 VPS4A VPS4B WEE1 ZFYVE19 ZNF830

Identifier: GO:1902749
Parent terms: is a regulation of cell cycle phase transition
Regulates: regulates cell cycle G2/M phase transition
Child terms with annotated genes: regulation of G2/M transition of mitotic cell cycle (62); regulation of G2/MI transition of meiotic cell cycle (4); negative regulation of cell cycle G2/M phase transition (49); positive regulation of cell cycle G2/M phase transition (17)
